# carbon utilization

Organism: Escherichia coli K-12
Source: Gene Ontology annotations
Aspect: biological process
Evidence codes: IBA biological aspect of ancestor; IEA electronic annotation; IMP mutant phenotype

A series of processes that forms an integrated mechanism by which a cell or an organism detects the depletion of primary carbon sources and then activates genes to scavenge the last traces of the primary carbon source and to transport and metabolize alternative carbon sources such as carbon dioxide or carbonic acid. The utilization process begins when the cell or organism detects carbon levels, includes the activation of genes whose products detect, transport or metabolize carbon-containing substances, and ends when carbon is incorporated into the cell or organism's metabolism.

Genes annotated directly (11):
- hofO (DNA utilization protein HofO): acts upstream of or within, IMP PMID:16707682
- cynT (carbonic anhydrase 1): involved in, IEA
- adhE (fused acetaldehyde-CoA dehydrogenase and Fe-dependent alcohol dehydrogenasealdehyde/alcohol dehydrogenase AdhE): involved in, IEA
- nfuA (iron-sulfur cluster carrier protein NfuA): acts upstream of or within, IMP PMID:16707682
- rlmJ (23S rRNA m(6)A2030 methyltransferase): acts upstream of or within, IMP PMID:16707682
- can (carbonic anhydrase 2): involved in, IEA; IBA
- hofN (DNA utilization protein HofN): acts upstream of or within, IMP PMID:16707682
- hofP (DNA utilization protein HofP): acts upstream of or within, IMP PMID:16707682
- yhgH (DNA utilization protein YhgH): acts upstream of or within, IMP PMID:16707682
- hofM (DNA utilization protein HofM): acts upstream of or within, IMP PMID:16707682
- hofQ (DNA utilization protein HofQ): acts upstream of or within, IMP PMID:16707682

Identifier: GO:0015976
Synonyms: carbon utilization by utilization of organic compounds; heterotrophy
Parent terms: is a response to nutrient levels
